Organism: Homo sapiens
Source: DSigDB
Evidence: approved drug, ChEMBL activity

Targets (2):
- BAZ2B (bromodomain adjacent to zinc finger domain 2B): Potency 79432.8 nM
- EHMT2 (euchromatic histone lysine methyltransferase 2): Potency 8912.5 nM

Compound: nalidixic acid
